Structure: Q cell
Species: Caenorhabditis elegans
Database: WormBase anatomy annotations
Description: One of a pair of lateral neuroblasts that migrate separately within the body cavity during larval stages to produce a variety of cell types.
Identifier: WBbt:0008598
Parent terms: is a blast cell
Child terms with annotated genes: QR (32); QL (32)

Genes expressed here (6):
- abl-1 (F-actin binding domain-containing protein;Tyrosine-protein kinase;Tyrosine-protein kinase abl-1): WBPaper00050367 | enriched, WBPaper00066652
- arx-2 (Actin-related protein 2): WBPaper00050367; WBPaper00051356 | enriched, WBPaper00066652
- sem-5 (Sex muscle abnormal protein 5): WBPaper00050367 | enriched, WBPaper00066652
- vab-15 (Homeobox protein vab-15): WBPaper00051514
- wsp-1 (CRIB domain-containing protein): WBPaper00050367; WBPaper00051356
- wve-1 (WH2 domain-containing protein;Wiskott-Aldrich syndrome protein family member): WBPaper00050367 | enriched, WBPaper00066652

Genes expressed here: enriched, WBPaper00066652 (3065):
21ur-10726, 21ur-14484, 21ur-2982, 21ur-3416, 21ur-3698, 21ur-8491, 21ur-9601, aagr-3, aap-1, aars-2, abce-1, abcf-1, abcf-2, abcf-3, abi-1, abts-4, abu-13, AC8.4, acbp-5, acdh-5, acin-1, acl-11, acl-9, acs-4, act-2,
act-4, actl-1, acy-3, ada-2, adah-1, adbp-1, adh-5, adm-2, adr-2, adsl-1, affl-2, age-1, agef-1, agt-2, AH9.3, AH9.4, aha-1, ahr-1, ahsa-1, ain-1, ain-2, aipl-1, air-1, air-2, akap-17A,
akir-1, akt-1, aldo-2, alg-2, algn-1, algn-10, algn-9, alh-1, alh-4, alh-9, alkb-1, alkb-8, alx-1, aly-1, aly-2, aly-3, ama-1, aman-2, amt-4, amx-1, ani-1, anmt-1, aos-1, apb-1, apb-3,
apc-1, apc-11, apd-3, apg-1, aph-1, aph-2, apm-3, app-1, apr-1, aqp-10, aqp-12, aqp-2, arch-1, arcp-1, ard-1, arf-1, arf-6, arg-1, ari-1.1, ari-1.4, ark-1, arl-1, arl-13, arl-3, arl-5,
arle-14, arp-1, arp-11, arp-6, arr-1, arrd-10, arrd-14, arrd-19, art-1, arx-1, arx-3, arx-6, asb-1, ascc-1, asd-1, asfl-1, ash-2, asna-1, asp-4, aspm-1, asps-1, ate-1, atf-2, atg-16.2, atg-4.2,
atg-5, atg-7, atgp-2, ath-1, athp-1, atl-1, atm-1, atp-4, attf-2, attf-4, attf-6, atx-3, atz-1, axl-1, B0001.8, B0024.11, B0024.18, B0025.4, B0041.8, B0205.1, B0205.13, B0205.8, B0205.9, B0212.3, B0284.3,
B0285.3, B0336.13, B0361.3, B0432.10, B0432.8, B0432.9, B0464.6, B0464.9, B0495.5, B0495.7, B0495.9, B0564.2, baf-1, bag-1, bar-1, bath-15, bath-34, bath-38, bath-39, bath-40, bath-41, bath-42, baz-2, bbs-9, bcas-2,
bcl-7, bec-1, ben-1, bet-1, bet-2, bicd-1, bir-1, blos-1, blos-7, blos-8, blos-9, bltp-2, bltp-3B, bmk-1, bra-2, brap-2, brc-1, brd-1, bre-3, brf-1, btb-4, bub-1, bub-3, bud-13, bud-31,
bug-1, bus-12, bus-18, C01A2.1, C01B12.9, C01F6.14, C01G10.10, C01G10.9, C01G6.4, C02B10.4, C02B8.6, C02F5.10, C02F5.2, C03C10.5, C04A11.2, C04F5.8, C05C8.1, C05C8.5, C05D11.1, C05D9.7, C05E11.6, C06A6.2, C06B3.7, C06B8.7, C06E1.9,
C06E2.5, C06E7.4, C07D8.6, C07H6.2, C07H6.9, C08B11.9, C08F1.10, C08F1.6, C09D4.2, C09E7.4, C09E7.7, C09E7.8, C09G4.4, C10A4.3, C10B5.1, C10H11.12, C11D2.7, C11E4.8, C11H1.7, C14A11.9, C14B1.3, C14B4.2, C14E2.11, C14F11.7, C14H10.2,
C15C8.7, C15H9.5, C16A3.6, C16C10.4, C16C4.17, C16C4.18, C16H3.3, C17B7.14, C17B7.8, C17E4.11, C17E4.20, C17H11.2, C17H12.2, C18B2.4, C18D4.6, C18E3.3, C23F12.4, C23G10.5, C23H3.5, C24F3.2, C24G6.8, C24H12.1, C24H12.19, C24H12.7, C25A1.1,
C25A11.10, C25A11.2, C25A8.5, C25A8.9, C25D7.16, C25G4.2, C25G4.3, C25G4.7, C26B2.7, C26B9.1, C26E6.12, C27A2.8, C27B7.2, C27C12.4, C27D8.4, C27F2.10, C27H5.2, C27H6.8, C28C12.12, C29E4.13, C29E4.9, C29H12.2, C30A5.10, C30A5.15, C30A5.4,
C30F12.5, C30H6.8, C31E10.5, C31E10.6, C31H1.1, C31H1.5, C32B5.18, C32D5.10, C32D5.11, C33D9.13, C33D9.6, C33E10.8, C33G3.6, C34C12.2, C34C12.6, C34E10.10, C34H4.5, C35D10.1, C35D10.6, C35D10.7, C35D10.8, C36A4.10, C36A4.14, C36B1.14, C36E6.2,
C37A2.8, C39B5.2, C39E9.12, C40A11.2, C40A11.4, C40A11.6, C41D11.9, C42D4.18, C43D7.1, C43D7.10, C43D7.11, C43D7.3, C43D7.8, C43H6.4, C43H6.6, C44B12.3, C44B12.9, C44B7.11, C44C1.1, C44E4.5, C45B11.8, C45G7.4, C46A5.4, C46C2.2, C46F11.4,
C47B2.2, C47D12.2, C47E8.4, C48D1.1, C49C3.7, C49C3.8, C49F5.6, C50B6.3, C50B6.9, C50F2.2, C50F4.16, C50F4.6, C52B9.10, C53A5.16, C53A5.17, C53D5.1, C53D5.5, C53D6.6, C54G4.9, C55A6.10, C55A6.6, C55C3.1, C56C10.7, C56G2.15, caap-1,
cacn-1, calu-1, cam-1, cand-1, cank-26, cap-1, cap-2, capg-1, capg-2, car-1, cars-1, cars-2, cas-2, casc-3, cash-1, catp-8, cav-1, ccar-1, ccch-3, ccdc-47, ccdc-55, ccep-135, ccep-290, ccep-97, ccf-1,
ccm-3, ccnk-1, ccr-4, cct-1, cct-2, cct-3, cct-4, cct-5, cct-6, cct-7, cct-8, cdc-25.1, cdc-25.2, cdc-37, cdc-42, cdc-48.1, cdc-48.2, cdc-5L, cdc-6, cdc-7, cdc-73, cdh-12, cdh-3, cdh-4, cdk-1,
cdk-11.1, cdk-4, cdk-5, cdk-8, cdk-9, cdkl-1, cdl-1, cdt-1, cdt-2, cec-1, cec-3, cec-4, cec-5, cec-6, cec-7, cec-8, ced-12, ced-2, ced-4, ced-7, ced-8, ced-9, cee-1, ceh-100, ceh-20,
ceh-21, ceh-38, ceh-39, ceh-41, ceh-44, ceh-48, ceh-83, ceh-86, cel-1, ceph-41, cerk-1, ces-2, cest-5.1, cey-4, cfap-20, cfim-1, cfim-2, cfp-1, cgef-1, cgh-1, cgp-1, chaf-1, chaf-2, chc-1, chd-1,
chd-3, chdp-1, che-13, chil-10, chin-1, chk-1, chmp-7, chp-1, chpf-1, chs-1, chup-1, ciao-2B, cid-1, cids-1, cids-2, cif-1, cip-2A, cir-1, cit-1.2, citk-1, citk-2, ckb-2, ckb-4, cki-1, cks-1,
cku-70, cku-80, clc-5, clc-6, clc-7, clc-8, clec-119, clec-14, clec-140, clh-6, clic-1, clk-2, cln-3.2, clpf-1, clr-1, cls-2, cls-3, clsp-1, cnep-1, cng-1, cni-1, cnnm-5, cnx-1, coa-5, coa-7,
cogc-1, cogc-2, cogc-3, cogc-6, cogc-8, coh-1, col-109, col-114, col-164, col-2, col-38, col-61, col-69, col-71, col-78, com-1, copa-1, copd-1, cope-1, copg-1, copz-1, cox-11, cox-18, cpf-1, cpf-2,
cpi-2, cpn-1, cps-6, cpsf-1, cpsf-2, cpsf-3, cpsf-4, crh-1, crld-1, crls-1, crml-1, crn-1, crn-2, crn-5, crt-1, csb-1, csc-1, csn-1, csn-2, csn-3, csn-4, csn-6, csnk-1, ctbp-1, cTel55X.1,
ctf-18, ctf-4, ctf-8, ctg-1, ctn-1, ctnb-1, ctr-9, ctsa-1.1, cua-1, cul-1, cul-3, cul-4, cul-5, cup-2, cus-2, cutl-16, cutl-3, cwc-15, cwf-19L1, cwn-2, cya-1, cyb-1, cyb-3, cyd-1, cye-1,
cyk-1, cyk-3, cyk-4, cyl-1, cyn-10, cyn-12, cyn-13, cyn-15, cyn-4, cyn-5, cyn-7, cyn-8, cyp-31A1, cyp-31A2, cyp-33D3, cyp-44A1, cyy-1, czw-1, D1007.8, D1025.1, D1037.1, D1046.2, D1054.3, D2023.4, D2024.5,
D2030.11, D2045.7, D2096.12, D2096.7, daam-1, daf-18, daf-19, daf-25, daf-31, daf-41, damt-1, dao-3, dars-1, dars-2, dbl-1, dbr-1, dcap-1, dcn-1, dcp-66, dcr-1, dcs-1, ddi-1, ddl-1, ddl-3, ddr-2,
ddx-15, ddx-17, ddx-23, ddx-35, ddx-46, ddx-52, der-2, dex-1, dgn-1, dhc-1, dhgd-1, dhhc-1, dhhc-10, dhhc-3, dhhc-6, dhhc-7, dhhc-9, dhs-1, dhs-22, dhs-27, dhs-6, div-1, djr-1.1, dlc-1, dli-1,
dlst-1, dma-1, dna-2, dnc-1, dnc-2, dnc-3, dnj-12, dnj-13, dnj-14, dnj-19, dnj-2, dnj-22, dnj-23, dnj-24, dnj-28, dnj-29, dnj-30, dnj-7, dnj-8, dnpp-1, dnsn-1, dock-11, dog-1, dom-3, dpf-3,
dpf-4, dpf-5, dpf-7, dpff-1, dph-1, dph-7, dpl-1, dpm-1, dpt-1, dpy-11, dpy-23, dpy-26, dpy-27, dpy-28, dpy-30, drh-3, drp-1, drsh-1, dscc-1, dsh-2, dss-1, dtmk-1, duo-1, duo-3, dus-2,
dut-1, duxl-1, dvc-1, dxbp-1, DY3.8, dyci-1, dyf-18, dyf-5, dyf-6, dyf-7, dylt-2, dyrb-1, E01G4.5, E01G4.7, E02D9.1, E02H1.1, E02H1.5, E03A3.10, E03H4.9, E04F6.10, eaf-1, eak-7, ears-1, eas-1, eat-20,
ebax-1, ebp-1, ebp-2, eco-1, ecps-1, ecps-2, ect-2, edc-3, edc-4, EEED8.15, EEED8.2, eef-1A.2, eel-1, eelo-1, efhd-1, efl-1, efl-3, efn-4, efsc-1, eftu-2, EGAP2.1, egl-13, egl-18, egl-27, egl-44,
egl-45, egl-46, eif-2A, eif-2alpha, eif-2Bbeta, eif-2Bepsilon, eif-2beta, eif-2Bgamma, eif-2gamma, eif-3.B, eif-3.C, eif-3.D, eif-3.G, eif-3.I, eif-3.J, eif-3.K, eipr-1, ekl-1, ekl-4, ekl-6, elb-1, elf-1, elks-1, elo-1, elof-1,
elpc-2, elpc-4, emb-1, emb-27, emb-30, emb-4, emb-5, emc-1, emc-2, emc-3, eme-1, enee-1, eng-1, enpl-1, enri-1, ent-2, ent-6, eor-1, eor-2, epg-2, epg-7, epg-8, epn-1, ept-1, erd-2.1,
erfa-1, erfa-3, ergo-1, erh-1, erh-2, eri-1, eri-3, eri-5, eri-9, erm-1, ess-2, etc-1, etfb-1, evl-14, evl-18, evl-20, exl-1, exo-1, exo-3, exos-1, exos-2, exos-9, F01D4.5, F01F1.11, F01F1.15,
F01F1.2, F01G4.4, F02E9.10, F07C6.4, F07F6.7, F07H5.10, F08F8.10, F08F8.7, F08F8.9, F08G12.1, F08G2.7, F09C8.2, F09D12.2, F09E5.11, F09E5.7, F09G2.2, F10A3.17, F10C2.5, F10D11.2, F10E9.5, F10E9.7, F11A10.5, F11C3.1, F12F6.1, F13A7.14,
F13B12.1, F13C5.2, F13D11.20, F13G3.6, F13H10.3, F13H10.9, F14F7.5, F14F7.7, F14H12.8, F15A4.2, F15D4.5, F16B12.6, F16B12.7, F17A2.4, F17E5.2, F18A11.3, F18H3.1, F19B10.1, F19C6.2, F20C5.5, F20C5.6, F20G2.2, F20G2.3, F20G4.2, F20H11.1,
F21D5.5, F21D5.6, F21D5.7, F21D9.6, F21G4.1, F22B5.10, F22B5.6, F22B8.7, F22G12.3, F23B12.4, F23F1.2, F23F1.4, F23F1.5, F25B3.4, F25B3.5, F25E5.1, F25G6.8, F25H2.4, F25H9.2, F26A1.1, F26A3.1, F26A3.7, F26F12.4, F26F4.12, F26F4.5,
F26F4.6, F26F4.8, F27B3.7, F27C1.2, F28C6.8, F28H6.4, F29B9.1, F30A10.9, F30F8.5, F31E9.6, F32D8.14, F32E10.5, F32H5.3, F33A8.7, F33D11.10, F33D4.4, F33E2.5, F33G12.3, F33G12.6, F33H2.2, F33H2.3, F33H2.6, F34D6.1, F34H10.3, F34H10.9,
F35D11.4, F35F10.13, F35F10.14, F35G12.12, F35G12.5, F35G12.7, F35H10.6, F35H12.5, F36A2.2, F36D3.1, F36D4.5, F36G3.1, F36H5.10, F37A4.1, F37A4.2, F37B4.10, F38A5.2, F38B6.6, F38G1.3, F39B2.3, F39B2.5, F39E9.17, F39E9.26, F39E9.7, F39H12.1,
F39H2.3, F40B5.2, F40D4.17, F40F4.7, F40F8.11, F40F8.12, F40G9.15, F40G9.20, F40G9.5, F40G9.6, F40H3.6, F41B4.3, F41C3.11, F41C3.7, F41D9.t2, F41E6.15, F41G3.6, F41H10.3, F42A6.6, F43C11.6, F43G9.4, F44B9.5, F44B9.8, F44E2.3, F44E2.6,
F44E2.7, F44E2.8, F44E5.4, F44E5.5, F45E4.6, F45G2.8, F45G2.9, F46B6.4, F46C5.9, F46H5.4, F47B10.9, F47B3.7, F47B7.2, F47B8.3, F47G3.3, F48A11.4, F48B9.8, F48E3.9, F48E8.3, F48E8.4, F49C12.9, F49D11.3, F49H12.4, F52A8.1, F52B10.3,
F52B5.7, F52C12.6, F52D10.2, F52D2.12, F52G3.1, F52H2.1, F53A2.3, F53A9.3, F53B3.5, F53C11.4, F53E10.5, F53G12.4, F53G2.1, F53H1.4, F53H2.3, F53H4.6, F54A3.2, F54A3.6, F54B11.5, F54C4.4, F54C8.7, F54D11.4, F54D5.5, F54D8.6, F54E12.2,
F54E7.9, F54F2.9, F55A11.4, F55A12.5, F55A4.4, F55C9.11, F55C9.15, F55H2.7, F56A8.3, F56A8.4, F56A8.5, F56A8.9, F56B3.2, F56B3.4, F56C11.5, F56D2.2, F56G4.6, F57G12.1, F58A4.6, F58B4.2, F58D2.2, F58D2.4, F58D2.5, F58E2.4, F58E2.5,
F58E2.6, F58F9.10, F58G1.2, F59B2.8, F59B2.9, F59E12.1, F59E12.9, F59F5.5, F59F5.7, faah-4, famh-161, fan-1, farl-11, fars-1, fars-3, fat-2, fbxa-11, fbxa-128, fbxa-13, fbxa-137, fbxa-170, fbxa-184, fbxa-218, fbxa-23, fbxa-3,
fbxa-64, fbxa-67, fbxb-100, fbxb-101, fbxb-107, fbxb-115, fbxb-14, fbxb-37, fbxb-53, fbxb-65, fbxb-74, fbxb-75, fbxb-77, fbxb-85, fbxb-88, fbxb-98, fbxc-33, fbxc-39, fbxc-40, fbxc-50, fbxc-52, fbxc-54, fbxl-2, fbxo-11.2, fcd-2,
fce-1, fcp-1, fdgt-2, fdps-1, fem-2, figl-1, fipp-1, fkb-2, fkb-6, fkb-7, fkh-5, flad-1, fld-1, flh-2, flh-3, fli-1, fmi-1, fnci-1, fncm-1, fndc-1, fnta-1, fntb-1, frg-1, frm-4, fsn-1,
fubl-1, fubl-2, fubl-3, fust-1, fut-3, fzr-1, fzy-1, gad-1, gakh-1, gale-1, gap-2, gars-1, gasr-8, gbas-1, gcc-1, gck-1, gck-2, gck-4, gclm-1, gcna-1, gcy-25, gcy-32, gcy-33, gcy-34, gcy-35,
gcy-36, gcy-37, gdi-1, gei-4, gei-6, gex-2, gex-3, gfi-3, gfl-1, ggtb-1, gid-1, gip-1, gip-2, git-1, gkow-1, glb-24, glb-5, gldi-4, gldi-5, gldr-2, glel-1, glrx-3, gly-3, gly-6, gly-7,
gly-8, gmeb-1, gmn-1, gmpr-1, gnrr-2, goa-1, gon-4, gos-28, got-1.3, gpaa-1, gpch-1, gpd-4, gphr-2, gpr-1, gpr-2, grdn-1, grl-10, grl-16, gro-1, grp-1, gsox-1, gsp-2, gsr-1, gtap-1, gtbp-1,
gtf-2E1, gtf-2E2, gtf-2F1, gtf-2F2, gtf-2H1, gtf-2H2C, gtf-2H3, gtf-2H4, gtnt-39, gtnt-51, gut-2, gvd-1, gyg-3, H01M10.2, H05C05.2, H13N06.2, H14E04.2, H16D19.4, H16D19.5, H16D19.6, H16D19.7, H28G03.2, H37A05.4, H40L08.1, haf-1,
haf-2, hal-2, ham-1, ham-3, hars-1, hasp-1, hat-1, hbl-1, hbs-1, hcf-1, hcp-1, hcp-2, hcp-3, hcp-4, hcp-6, hda-1, hda-11, hda-2, hda-3, hecd-1, hel-1, henn-1, hex-4, hgrs-1, hid-1,
hil-2, hil-3, hil-5, hil-6, hil-7, him-1, him-10, him-17, him-6, him-8, hinf-1, hint-1, hira-1, his-1, his-2, his-24, his-31, his-32, his-46, his-56, his-57, his-6, his-60, his-64, his-7,
his-72, his-73, his-8, hlh-12, hlh-14, hlh-2, hlh-3, hmg-1.1, hmg-1.2, hmg-11, hmg-20, hmg-4, hmg-5, hmgs-1, hmp-1, hmp-2, hmt-1, homt-1, hphd-1, hpl-2, hpo-12, hpo-13, hpo-31, hpo-8, hpo-9,
hrde-2, hrg-13, hrpa-1, hrpc-1, hrpf-1, hrpf-2, hrpk-1, hrpk-2, hrpl-1, hrpr-1, hsb-1, hse-5, hsf-1, hsp-1, hsp-110, hsp-16.2, hsp-16.41, hsp-3, hsp-75, hsp-90, hsr-9, hst-1, hst-6, htip-2, htt-1,
htz-1, hum-4, hum-5, hum-7, hus-1, hyl-2, hyls-1, iars-1, icln-1, icp-1, idhg-1, ife-1, ife-2, ife-3, ife-4, ify-1, ile-2, ima-1, ima-2, imb-1, imb-2, imp-2, ina-1, ing-3, inpp-5K,
ints-13, ints-4, ints-5, ints-6, ints-7, ints-8, ints-9, inx-3, ipmk-1, isw-1, isy-1, jamp-1, jbts-14, JC8.4, JC8.7, jhdm-1, jmjc-1, jmjd-1.2, jmjd-2, jmjd-3.2, josd-1, K01A2.3, K01A2.4, K01G5.10, K02E7.5,
K02E7.6, K02E7.7, K02F3.12, K03H1.13, K03H1.7, K04C1.2, K04C1.3, K04F10.3, K04G7.1, K05C4.7, K05C4.9, K07A1.13, K07A1.15, K07A12.1, K07B1.7, K07C5.2, K07C5.3, K07E3.1, K07E3.2, K07F5.12, K07F5.15, K07H8.2, K08F4.3, K08F9.4, K09A11.1,
K09E9.3, K09G1.1, K10B3.5, K10D11.5, K10D2.5, K11D12.12, K11G9.13, K12C11.1, kap-1, kars-1, kbp-1, kbp-2, kbp-3, kbp-4, kcc-1, kel-20, kin-10, kin-19, kin-20, kin-3, kin-35, klc-2, kle-2, klp-10, klp-16,
klp-18, klp-19, klp-20, klp-7, knl-1, knl-2, knl-3, kup-1, lap-1, lat-2, lcmt-1, ldp-1, lea-1, lec-1, lec-4, lelo-1, lelo-3, lelo-4, lem-2, lem-3, leo-1, let-418, let-502, let-504, let-526,
let-60, let-711, let-767, let-858, let-92, lex-1, lgc-27, lgc-41, lgl-1, lido-10, lido-11, lido-12, lido-13, lido-8, lido-9, lig-1, lin-1, lin-13, lin-17, lin-23, lin-25, lin-26, lin-32, lin-35, lin-36,
lin-37, lin-39, lin-40, lin-5, lin-53, lin-54, lin-56, lin-61, lin-65, lin-9, linc-12, linc-14, linc-16, linc-35, linc-38, linc-42, lipl-7, lips-3, lipt-1, lir-1, lir-3, lis-1, lmbr-1, lmd-1, lnkn-1,
lnp-1, lntl-1, lon-1, lonp-1, lpl-1, lpr-6, lrch-1, lrk-1, lrp-2, lrr-1, lsd-1, lsm-3, lsm-4, lsm-5, lst-6, lsy-22, ltah-1.1, ltd-1, luc-7L, M01B12.4, M01B2.10, M01E11.1, M01E5.2, M01E5.4, M01F1.9,
M01H9.4, M02B1.4, M02D8.3, M03A8.3, M03B6.3, M03B6.4, M03C11.6, M03F4.12, M03F4.6, M04F3.5, M05D6.2, M106.2, M117.3, M142.5, M142.8, M162.5, M18.3, M199.2, M57.1, M57.2, mab-10, mab-20, mab-5, madf-10, madf-11,
madf-8, maea-1, mag-1, mage-1, mak-2, mam-8, mans-3, map-1, map-2, maph-1.1, maph-1.3, mask-1, mat-1, mat-3, math-33, math-34, mau-2, mau-8, max-1, mbd-2, mbk-1, mboa-6, mbtr-1, mcd-1, mcm-10,
mcm-2, mcm-3, mcm-3AP, mcm-4, mcm-5, mcm-6, mcm-7, mcrs-1, mct-3, mdf-1, mdf-2, mdmh-35, mdt-1.2, mdt-10, mdt-17, mdt-18, mdt-20, mdt-22, mdt-26, mdt-27, mdt-28, mdt-29, mdt-30, mdt-31, mdt-4,
mdt-6, mdt-8, mdt-9, mec-15, mec-8, mecr-1, mei-1, meic-1, mel-28, mel-32, mel-46, memb-2, memi-3, mep-1, mes-2, mes-3, mes-4, mes-6, met-2, metl-9, metr-1, mex-3, mfap-1, mfsd-13.1, mgrn-1,
mib-1, mics-1, micu-1, mif-2, mif-3, mig-1, mig-10, mig-13, mig-14, mig-15, mig-2, mig-21, mig-32, mig-5, mina-1, mir-8199, miro-1, mis-12, mix-1, mks-1, mks-2, mks-3, mks-5, mks-6, mksr-1,
mksr-2, mlc-4, mlc-5, mlh-1, mlt-10, mmab-1, mnat-1, mnm-2, moag-4, mob-4, moc-3, mog-1, mog-2, mog-4, mog-5, mog-7, mogs-1, mom-4, mom-5, mop-25.2, morc-1, mpdu-1, mppb-1, mppe-1, mps-2,
mrck-1, mre-11, mrg-1, mrpl-1, mrpl-32, mrpl-50, mrpl-51, mrpl-58, mrps-11, mrps-15, mrps-2, mrps-27, mrps-35, mrt-1, msh-2, msh-6, msra-1, mtcu-1, mtk-1, mtm-3, mtm-5, mtm-9, mtpn-1, mtx-1, mtx-2,
mus-101, mus-81, mut-15, mut-16, mut-7, mxl-1, myrf-1, mys-1, mzt-1, nabp-1, nars-2, nasp-1, nasp-2, natb-1, nbet-1, ncbp-1, ncbp-2, nck-1, ndc-80, ndk-1, ned-8, nefr-1, nemp-1, nfi-1, nfs-1,
nft-1, nfu-1, nfya-1, nfyb-1, nfyc-1, nhl-3, nhr-122, nhr-127, nhr-147, nhr-148, nhr-25, nhr-26, nhr-263, nhr-47, nhr-58, nhr-85, nhr-86, nhr-91, nhr-94, nkcc-1, nmt-1, nmtn-1, nmy-1, nmy-2, noca-1,
nol-10, nono-1, nop-1, nos-3, nosr-1, nova-1, nphp-1, nphp-4, npl-4.1, npp-1, npp-10, npp-11, npp-12, npp-13, npp-14, npp-15, npp-16, npp-18, npp-19, npp-2, npp-20, npp-21, npp-22, npp-23, npp-24,
npp-27, npp-3, npp-4, npp-5, npp-6, npp-7, npp-8, npp-9, nprl-2, nprl-3, nra-2, nra-4, nrd-1, nrde-1, nrde-2, nrde-3, nrde-4, nse-4, nsun-4, nth-1, ntl-11, ntl-2.1, ntl-9, ntp-1, nuaf-1,
nuaf-5, nuaf-6, nud-1, nuo-3, nurf-1, nxt-1, oac-33, ocrl-1, odr-8, ola-1, orc-1, orc-2, orc-3, orc-4, orc-5, osm-6, ostb-1, otub-2, otub-3, oxy-4, paa-1, pabp-2, pad-2, pafo-1, pag-3,
pak-2, pals-25, pan-1, panl-2, panl-3, pap-1, par-2, par-6, parg-1, parp-1, parp-2, pars-1, pas-1, pas-2, pas-3, pas-4, pas-5, pas-6, pas-7, pat-2, pat-3, patr-1, paxt-1, pbrm-1, pbs-1,
pbs-2, pbs-3, pbs-4, pbs-5, pbs-7, pcaf-1, pcf-11, pch-2, pcm-1, pcmd-1, pcn-1, pdi-2, pdi-3, pdi-6, pdl-1, pdtf-1, peli-1, pen-2, penr-1, perm-3, perm-5, pes-5, pes-9, pezo-1, pfd-2,
pfd-3, pfd-5, pfd-6, pfn-1, pfs-2, pgam-5, pgap-2, pgm-2, phac-1, phaf-1, phf-10, phf-14, phf-15, phf-30, phf-32, phf-5, phip-1, phy-2, picd-1, pid-3, pif-1, pig-1, piga-1, pigc-1, pigg-1,
pigk-1, pigm-1, pigq-1, pigs-1, pigt-1, pigu-1, pigv-1, pigx-1, pink-1, pir-1, pir-2, pis-1, pisy-1, pix-1, pkc-3, pkd-2, pkn-1, plk-1, plp-1, plpp-1.3, plrg-1, plst-1, pmp-3, pms-2, png-1,
pod-1, pola-1, pold-1, pold-2, pole-1, pole-2, pole-3, pole-4, polg-1, polh-1, polk-1, pop-1, popl-5, popl-7, pot-1, ppcd-1, ppfr-2, ppgn-1, pph-4.1, pph-6, ppm-1.D, ppm-1.G, pptr-2, ppw-1, pqbp-1.1,
pqn-16, pqn-21, pqn-39, pqn-51, pqn-59, pqn-68, pqn-80, praf-3, prcc-1, prdx-3, prel-1, pri-1, pri-2, prkl-1, prmt-1, prmt-7, prmt-9, pro-1, prp-17, prp-18, prp-19, prp-21, prp-3, prp-38, prp-39,
prp-4, prp-6, prp-8, prp-9, pry-1, psf-1, psf-3, ptc-2, ptp-2, ptpn-22, ptr-15, ptr-18, puf-7, pup-2, pus-1, pxd-1, pxn-1, pygo-1, R01H2.8, R03H10.2, R03H10.6, R04B3.1, R04B3.2, R04E5.9, R04F11.3,
R05D11.9, R05D3.12, R05D3.8, R05F9.9, R05G6.4, R05G6.5, R05H11.1, R05H11.2, R05H5.3, R06C7.6, R06F6.12, R07E3.7, R07E4.5, R07E5.17, R07G3.7, R08B4.3, R08C7.8, R08D7.5, R08E5.4, R09F10.3, R10D12.8, R10E11.9, R10E4.9, R10H10.7, R11D1.1,
R11G1.1, R11G1.7, R11H6.2, R11H6.5, R12B2.2, R12C12.6, R12C12.8, R13A1.10, R144.12, R144.13, R144.3, R144.6, R151.8, R160.5, R166.2, R166.3, R186.8, R74.7, rab-10, rab-11.1, rab-18, rab-21, rab-33, rab-6.1, rab-6.2,
rab-8, rabn-5, rad-23, rad-50, rad-51, rad-54.B, rad-54.L, rad-54.L2, rae-1, raga-1, ral-1, ran-1, ran-2, ran-3, ran-5, rap-1, rap-2, rars-1, rars-2, rba-1, rbbp-5, rbd-1, rbg-1, rbm-12, rbm-17,
rbm-22, rbm-3.2, rbm-39, rbm-42, rbmx-2, rbpl-1, rbx-1, rbx-2, rcat-1, rcq-5, rde-10, rde-11, rde-12, rde-2, rde-4, rde-8, rep-1, repo-1, rev-3, rexd-1, rfc-1, rfc-2, rfc-3, rfc-4, rfp-1,
rft-2, rfth-1, rga-4, rgl-1, rgs-11, rgs-5, rgs-8.2, rha-1, rhgf-2, rhgf-3, rib-2, ribo-1, ric-8, rif-1.1, rig-4, riok-1, riok-3, rmh-2, rmif-2, rnf-113, rnf-121, rnh-1.0, rnh-2, rnp-1, rnp-2,
rnp-3, rnp-4, rnp-5, rnp-6, rnp-7, rnr-1, rnr-2, rod-1, rom-1, rom-5, row-1, rpa-1, rpa-2, rpap-2, rpap-3, rpb-2, rpb-3, rpb-7, rpb-9, rpl-41.1, rpn-1, rpn-10, rpn-11, rpn-12, rpn-13,
rpn-2, rpn-3, rpn-5, rpn-7, rpn-8, rpn-9, rpoa-12, rpt-1, rpt-2, rpt-3, rpt-4, rpt-5, rpt-6, rrf-3, rrn-2.1, rrsr-1, rsa-1, rsa-2, rsbp-1, rsd-6, rsf-1, rsp-1, rsp-2, rsp-3, rsp-4,
rsp-5, rsp-6, rsp-7, rsp-8, rsr-1, rtcb-1, rtfo-1, ruvb-1, ruvb-2, sacy-1, sam-10, sam-4, san-1, sao-1, sap-140, sap-49, saps-1, sars-1, sart-3, sas-4, sas-5, sas-6, sas-7, sax-1, sax-2,
sax-3, scc-1, scc-2, scc-3, scpl-3, sdc-1, sdc-3, sde-2, sdn-1, sdpn-1, sds-22, sec-10, sec-11, sec-12, sec-16A.2, sec-20, sec-24.2, sec-3, sec-31, sec-6, sec-61.A, secs-1, seip-1, sel-10, sel-12,
sel-13, sel-9, selt-1.1, sem-2, sep-1, set-1, set-10, set-14, set-15, set-16, set-17, set-19, set-2, set-20, set-21, set-26, set-3, set-30, set-32, set-4, sft-1, sft-4, sftb-1, sftb-2, sftd-3,
sfxn-2, sgo-1, shc-2, shn-1, sig-7, sike-1, sin-3, sir-2.1, sir-2.4, ska-1, ska-3, skn-1, skp-1, skpt-1, skr-16, skr-18, skr-19, skr-20, slc-36.1, slcf-2, sld-2, sld-5, sli-1, sluh-7, slx-1,
sma-1, sma-2, smc-3, smc-4, smc-5, smc-6, smf-1, smg-3, smg-4, smg-9, smgl-1, smgl-2, smi-1, smn-1, smo-1, smp-1, smr-1, smrc-1, smrd-1, sms-2, smu-1, smu-2, smut-1, sna-2, sna-3,
snfc-5, snpc-1.1, snpc-3.4, snpc-4, snr-1, snr-2, snr-3, snr-4, snr-5, snr-6, snr-7, snrp-200, snrp-27, snrp-3, snrp-40.1, snrp-40.2, snu-66, snx-17, soem-1, sop-2, sop-3, sor-1, sorf-1, sorf-2, spas-1,
spat-1, spat-3, spcs-3, spd-1, spd-2, spd-5, spdl-1, spig-12, spn-4, spop-1, spr-1, spr-2, spr-5, spt-16, spt-4, spt-5, sqst-1, sqv-3, sqv-4, sqv-5, sqv-7, sqv-8, srd-29, srd-30, sre-36,
srg-25, srh-16, sri-44, srpa-68, srrt-1, sru-33, sru-46, srw-140, srx-74, ssl-1, ssq-1, ssq-2, ssup-72, stau-1, sti-1, sto-1, str-182, str-238, str-81, strd-1, strl-1, stt-3, such-1, suds-3, suf-1,
sumv-2, sup-17, sup-26, sup-35, sup-46, supr-1, sur-2, sur-6, suro-1, sut-6, swan-1, swan-2, swd-2.1, swd-2.2, sws-1, swsn-1, swsn-2.2, swsn-3, swsn-4, swsn-6, swsn-7, swsn-9, swt-4, syd-2, syd-9,
syf-1, syf-2, syf-3, symk-1, syp-2, sys-1, syx-17, syx-18, syx-3, szy-20, T01B10.5, T01C3.11, T01D3.3, T01G1.4, T01H3.2, T01H3.3, T02G5.15, T02G5.3, T02H6.7, T02H6.9, T03D8.6, T03F1.12, T04A8.8, T04C12.9, T04D1.2,
T04D3.5, T04F8.2, T04F8.9, T04G9.4, T04H1.5, T05A12.3, T05A12.4, T05A7.3, T05A8.8, T05E11.9, T05F1.13, T05F1.4, T05H4.11, T07F10.3, T07F12.2, T07F8.4, T07G12.8, T09A5.15, T09B4.5, T09B9.4, T10B11.6, T10E9.1, T10E9.2, T10F2.2, T10F2.5,
T12G3.6, T13C5.6, T13F3.4, T13G4.4, T13H5.8, T14B4.1, T14F9.2, T15B7.15, T16G1.9, T16G12.6, T18D3.1, T19B10.5, T19H12.2, T20B12.7, T20D3.6, T20F10.2, T20F5.7, T20F7.1, T22B7.4, T22C1.1, T22C1.5, T22C1.6, T22C8.3, T22D1.3, T22G5.3,
T23B3.1, T23B3.2, T23B5.3, T23F6.3, T23F6.5, T23G11.4, T23G11.7, T23G5.3, T23G7.2, T23H2.3, T24B8.3, T24B8.7, T24C4.2, T24D1.2, T24G10.2, T24H10.1, T24H7.2, T25B9.8, T25E12.6, T25G12.11, T26A5.6, T26A8.3, T26A8.4, T26A8.6, T26C12.1,
T26E3.4, T27A1.2, T27A1.3, T27F7.12, T28A11.17, T28D9.1, T28F12.1, T28F4.1, T28F4.4, T28H10.1, tac-1, tads-1, taf-1, taf-11.1, taf-12, taf-13, taf-2, taf-4, taf-5, taf-6.1, taf-8, taf-9, tag-115, tag-196, tag-275,
tag-296, tag-30, tag-322, tag-340, tag-342, tag-52, tag-65, tag-72, talp-3, tam-1, tars-1, tass-1, tax-4, tba-1, tba-2, tbb-1, tbb-2, tbc-10, tbc-9, tbca-1, tbcb-1, tbcc-1, tbcd-1, tbce-1, tbck-1,
tbg-1, tbp-1, tbx-2, tcc-1, tcer-1, tcl-2, tctn-1, tdp-1, tdpo-1, tdpt-1, tdrd-3, tebp-1, tebp-2, teg-1, teg-4, tfbm-1, tftc-3, tftc-5, thk-1, thoc-1, thoc-2, thoc-3, thum-3, tiar-1, tif-1A,
tim-1, timm-17B.2, tipn-1, tlf-1, tlk-1, tmed-13, tmed-3, tmed-4, tmem-131, tmem-17, tmem-208, tmem-218, tmem-231, tnsl-1, toc-1, toca-1, toe-2, tofu-6, top-1, top-2, top-3A, top-3B, tost-1, tpp-2, tpxl-1,
tra-3, tra-4, trap-4, trcs-2, trip-4, trpp-1, trpp-11, trpp-12, trpp-3, trpp-6, trpp-8, trr-1, trul-1, trxr-1, try-5, tsct-2, tsp-12, tsp-14, tsp-20, tspo-1, tsr-1, ttb-1, ttc-1, ttc-17, ttc-37,
ttc-5, ttc-7, ttll-5, ttyh-1, tut-1, twf-2, txl-1, tyms-1, uaf-2, uba-1, ubc-13, ubc-16, ubc-19, ubc-20, ubh-2, ubh-3, ubh-4, ubq-1, ubr-5, ubxn-2, ubxn-3, ubxn-6, uev-1, uev-3, ufc-1,
ufd-2, ufd-3, uggt-1, uggt-2, ugt-19, ugt-50, ugtp-1, ula-1, ulp-1, ulp-2, ulp-3, umps-1, unc-101, unc-112, unc-116, unc-37, unc-40, unc-59, unc-60, unc-61, unc-62, unc-69, unc-71, unc-78, unc-83,
unc-84, unc-85, unc-86, unc-96, unc-97, uncp-18, ung-1, urb-1, use-1, usp-14, usp-33, usp-39, usp-48, usp-5, usp-50, usp28, utx-1, uvs-1, vab-1, vab-8, vacl-14, vamp-7, vang-1, vav-1, vbh-1,
vep-1, viln-1, vpr-1, vps-13A, vps-16, vps-18, vps-2, vps-20, vps-26, vps-34, vps-39, vps-51, vps-52, vps-54, vps-72, vrk-1, vti-1, vwa-8, W01C9.1, W02D3.12, W02D3.4, W02D7.6, W02F12.4, W02H5.2, W03A5.8,
W03D8.13, W03D8.3, W03H9.2, W04A8.1, W04A8.4, W04C9.8, W04D2.4, W04H10.5, W04H10.6, W05H9.2, W05H9.4, W06B4.2, W06D11.1, W07A12.4, W07G4.1, W08E12.7, W08E3.4, W08F4.3, W09D6.1, W09G3.1, W09G3.6, W10C8.14, W10C8.8, W10D9.2, wapl-1,
wars-1, wbp-11, wbp-4, wdr-20, wdr-37, wdr-4, wdr-48, wdr-5.1, wdr-5.3, wdr-83, wee-1.3, wrb-1, wrk-1, wrm-1, wrn-1, wwp-1, xbx-4, xnp-1, xpb-1, xpc-1, xpf-1, xpo-2, xpo-7, xrep-4, xrn-1,
xrn-2, Y104H12D.2, Y105C5A.1, Y105C5A.1268, Y105C5A.14, Y105C5B.20, Y105E8A.34, Y105E8B.7, Y106G6D.5, Y106G6H.14, Y106G6H.16, Y106G6H.6, Y108G3AL.2, Y110A2AL.4, Y110A2AR.1, Y111B2A.25, Y111B2A.27, Y116A8C.10, Y116A8C.24, Y116A8C.25, Y119C1A.1, Y17D7C.6, Y17G7B.18, Y17G7B.3, Y17G9B.11,
Y17G9B.5, Y18H1A.2, Y20F4.4, Y20F4.8, Y22D7AL.6, Y23H5A.2, Y23H5A.8, Y24F12A.1, Y25C1A.8, Y26D4A.5, Y2H9A.4, Y32B12B.2, Y32B12B.4, Y34B4A.2, Y34D9A.3, Y37E11AL.3, Y37E11AM.2, Y37E11B.2, Y37E11B.5, Y37E11B.6, Y37E3.17, Y37E3.24, Y37E3.25, Y37E3.30, Y37H2A.1,
Y38A10A.7, Y38C1AB.1, Y38C1AB.5, Y38F2AR.3, Y38H6C.15, Y38H6C.16, Y39A1A.10, Y39A1A.27, Y39A1A.28, Y39A1A.3, Y39B6A.37, Y39B6A.43, Y39E4B.5, Y39G10AR.9, Y39G8B.1, Y39G8B.2, Y41E3.1, Y42H9AR.4, Y42H9B.3, Y43B11AR.3, Y43F4B.10, Y43F8B.2, Y43F8B.7, Y43F8B.9, Y43H11AL.1,
Y44E3A.1, Y45F3A.1, Y45F3A.9, Y45G5AL.1, Y45G5AM.6, Y45G5AM.7, Y46G5A.18, Y46H3A.5, Y47A7.2, Y47D3A.1, Y47D3A.14, Y47D9A.1, Y47G6A.31, Y47G6A.9, Y47H10A.4, Y47H9C.12, Y47H9C.8, Y48E1B.3, Y48E1C.1, Y48E1C.2, Y48G1A.7, Y48G1C.8, Y49A10A.2, Y49A3A.3, Y4C6B.1,
Y50D4A.1, Y50D4A.4, Y50D7A.10, Y50D7A.13, Y50D7A.8, Y50E8A.5, Y51F10.4, Y51H4A.1, Y53C10A.6, Y53C12A.3, Y53F4B.9, Y54E5A.5, Y54F10AR.1, Y54F10AR.2, Y54G11A.17, Y54G2A.40, Y54G9A.5, Y54G9A.9, Y54H5A.2, Y55D5A.1, Y55D9A.2, Y55F3AM.13, Y55F3BL.4, Y55F3BR.1, Y56A3A.28,
Y57A10A.13, Y57G11C.36, Y57G11C.43, Y59A8B.24, Y59A8B.8, Y59C2A.3, Y59E9AL.36, Y5F2A.4, Y62E10A.6, Y65B4BL.1, Y65B4BL.6, Y65B4BM.2, Y66D12A.10, Y66D12A.8, Y67D2.5, Y67H2A.10, Y67H2A.2, Y67H2A.7, Y69A2AR.1, Y69A2AR.16, Y69A2AR.28, Y69A2AR.32, Y69H2.7, Y6B3B.9, Y6D1A.1,
Y6D1A.2, Y71F9AL.6, Y71F9AL.7, Y71F9AL.9, Y71H2AM.11, Y71H2AM.20, Y71H2AM.6, Y71H2B.2, Y71H2B.5, Y73E7A.1, Y73F8A.13, Y75B12B.12, Y75B12B.16, Y75B7B.1, Y75B8A.13, Y75B8A.18, Y75B8A.19, Y75B8A.23, Y75B8A.31, Y75B8A.7, Y75B8A.8, Y77E11A.7, Y82E9BR.14, Y82E9BR.18, Y87G2A.1,
Y94H6A.3, Y95D11A.1, Y95D11A.3, yars-1, yars-2, yif-1, yju-2, ymel-1, zag-1, ZC13.1, ZC204.14, ZC21.10, ZC250.2, ZC449.5, ZC506.1, ZC8.6, zen-4, zfp-2, zfyv-19, zhit-1, zhit-2, zip-4, zipt-1, zipt-11, zipt-3,
zipt-7.2, zipt-9, ZK1010.10, ZK1010.8, ZK1055.5, ZK1058.3, ZK1067.3, ZK1098.2, ZK1098.3, ZK112.4, ZK1127.12, ZK1127.13, ZK1127.3, ZK1127.4, ZK1248.11, ZK1248.19, ZK1307.9, ZK131.11, ZK1320.7, ZK154.5, ZK177.11, ZK353.3, ZK353.9, ZK381.48, ZK40.6,
ZK40.8, ZK402.3, ZK402.5, ZK418.13, ZK418.5, ZK418.6, ZK470.14, ZK484.3, ZK512.1, ZK546.2, ZK616.1, ZK616.3, ZK616.61, ZK632.2, ZK637.14, ZK643.2, ZK643.5, ZK686.3, ZK688.9, ZK783.7, ZK809.5, ZK858.5, ZK858.6, ZK930.6, ZK973.11,
ZK973.9, znf-207, znf-236, znf-598, ztf-11, ztf-18, ztf-23, ztf-3, ztf-6, ztf-8, zwl-1, zyg-1, zyg-12, zyg-8, zyg-9

Further genes annotated to more specific terms (5):
ceh-13, cor-1, dpy-19, lin-14, unc-73
